Organism: Homo sapiens
Source: Enrichr library Orphanet Augmented 2021
Set type: genes associated with a disease
Resource: http://www.orphadata.org/

Genes (101):
ALMS1, AMER1, ANKRD17, ARHGAP35, ARID1A, ARID1B, BAZ2A, BIRC6, BLTP2, CABIN1, CAMSAP1, CHD6, CHD8, CIC, CICP14, CLASP1, CLEC16A, CRAMP1, CREBBP, DDX17, DYNC1H1, EP300, EP400, FAM193A, FASN,
FBXL19, GBF1, GTF3C1, HCFC1, HECTD4, HERC1, HERC2, HTT, HUWE1, INTS1, KDM3B, KDM5C, KMT2A, KMT2B, KMT2C, KMT2D, LARP1, MACF1, MADD, MAPK8IP3, MCM3AP, MDN1, MED12, MTOR, NCOR2,
NEURL4, NF1, NR2C2, NUMA1, NUTM2D, PCNT, PDPK1, PI4KA, PKD1, PKD1P1, PKD1P6, POGZ, POLR1A, PRPF8, PRR12, PRRC2A, PRRC2B, RAPGEF1, RPTOR, SBF1, SEC16A, SIPA1L3, SLX4, SMG1, SMG6,
SNRNP200, SPEN, SPTAN1, SRCAP, SREBF2, SRRM2, SUGP2, SUPT6H, SYNGAP1, TAOK2, TCF20, TET3, TRRAP, TSC2, UBR4, UBR5, USP24, VPS13D, WNK1, YLPM1, ZC3H7B, ZFYVE26, ZNF142, ZNF318, ZNF609,
ZZEF1

Gene set: Juvenile Huntington disease ORPHA:248111
